# beta-N-acetylhexosaminidase complex

Organism: Canis lupus familiaris
Source: Gene Ontology annotations
Aspect: cellular component
Evidence codes: IEA electronic annotation

A protein complex which is capable of beta-N-acetylhexosaminidase activity.

Genes annotated directly (2):
- HEXA (hexosaminidase subunit alpha): part of, IEA
- HEXB (hexosaminidase subunit beta): part of, IEA

Identifier: GO:1905379
Parent terms: is a catalytic complex
